Organism: Homo sapiens
Source: Gene Ontology annotations
Aspect: biological process
Evidence codes: IEA electronic annotation; ISS sequence or structural similarity

Genes annotated directly (2):
- ABCD1 (ATP binding cassette subfamily D member 1): involved in, ISS; IEA
- ABCD2 (ATP binding cassette subfamily D member 2): involved in, ISS; IEA

Further genes annotated to more specific terms (9):
- CD74 (CD74 molecule)
- PLA2G3 (phospholipase A2 group III)
- EDN2 (endothelin 2)
- AVPR1A (arginine vasopressin receptor 1A)
- EDN1 (endothelin 1)
- AVP (arginine vasopressin)
- IL1B (interleukin 1 beta)
- PLAA (phospholipase A2 activating protein)
- PTGS2 (prostaglandin-endoperoxide synthase 2)

GO term: positive regulation of unsaturated fatty acid biosynthetic process
Any process that activates or increases the frequency, rate or extent of unsaturated fatty acid biosynthetic process.
Identifier: GO:2001280
Synonyms: positive regulation of unsaturated fatty acid anabolism; positive regulation of unsaturated fatty acid biosynthesis; positive regulation of unsaturated fatty acid formation; positive regulation of unsaturated fatty acid synthesis
Parent terms: is a positive regulation of fatty acid biosynthetic process; is a regulation of unsaturated fatty acid biosynthetic process
Regulates: positively regulates unsaturated fatty acid biosynthetic process
Child terms with annotated genes: positive regulation of prostaglandin biosynthetic process (9)
